# protein kinase A regulatory subunit binding (GO:0034237)

Organism: Rattus norvegicus
Source: miEAA, GO Annotations indirect mature

microRNAs (3):
- rno-miR-543-5p
- rno-miR-26b-5p
- rno-miR-290
